Gene list: Adrenocortical Hyperplasia
Species: Homo sapiens
Database: Harmonizome dataset DisGeNET Gene-Disease Associations
Link: https://www.disgenet.org/browser/0/1/0/C0342494
Set type: disease
Association: gene-disease associations curated from genetic association studies
Measurement: genetic association by data aggregation from genome-wide association and other genetic association studies

Genes (25):
- FH (fumarate hydratase)
- CTNNB1 (catenin beta 1)
- LHCGR (luteinizing hormone/choriogonadotropin receptor)
- CYP11B1 (cytochrome P450 family 11 subfamily B member 1)
- PDE11A (phosphodiesterase 11A)
- KCNJ5 (potassium inwardly rectifying channel subfamily J member 5)
- CYP19A1 (cytochrome P450 family 19 subfamily A member 1)
- TP53 (tumor protein p53)
- EDNRA (endothelin receptor type A)
- ARMC5 (armadillo repeat containing 5)
- GNAS (GNAS complex locus)
- IGF2 (insulin like growth factor 2)
- POMC (proopiomelanocortin)
- GPR42 (G protein-coupled receptor 42)
- ADRA1A (adrenoceptor alpha 1A)
- ADRA2B (adrenoceptor alpha 2B)
- GATA4 (GATA binding protein 4)
- ACKR3 (atypical chemokine receptor 3)
- LPAR2 (lysophosphatidic acid receptor 2)
- BRS3 (bombesin receptor subtype 3)
- MEN1 (menin 1)
- CXCR6 (C-X-C motif chemokine receptor 6)
- SSTR4 (somatostatin receptor 4)
- PRKAR1A (protein kinase cAMP-dependent type I regulatory subunit alpha)
- CYP2B6 (cytochrome P450 family 2 subfamily B member 6)
